# GPR141 IDG GPCR ARCHS4 coexpression

Organism: Homo sapiens
Source: Enrichr library ARCHS4 IDG Coexp
Set type: genes whose expression correlates most with the named gene across public RNA-seq samples
Resource: http://amp.pharm.mssm.edu/archs4

Genes (299):
IFITM2, PLCB2, AC079325.6, DYSF, LRRC25, ACSL1, AIF1, LCP2, LILRA1, CYBB, TNFRSF1B, LITAF, PADI4, HLA-DPA1, CASP8, LILRA6, OSCAR, PLBD1, CLEC4D, CLEC12A, GMIP, TMEM154, ICAM3, LCP1, TBXAS1,
ARRB2, NLRC4, DAZAP2, C5AR1, CD84, RP11-47G11.2, TESPA1, PTPRJ, RAC2, ERN1, SIRPD, ADGRE4P, CYP4F3, IL6R, LYST, SH3BP2, CFLAR, CD302, GLIPR2, TFEC, MXD1, NLRP12, NPL, IRAK3, TREM1,
C1orf162, TLR8, ADGRE3, NCF2, FFAR2, LYZ, APOBEC3A, KCNE3, RHBDF2, S100A9, FCN1, SEMA4A, ZDHHC18, SLC11A1, NOD2, S100A8, CARD8, SLC12A6, S100A12, NAIP, FMNL1, PSTPIP2, SMAP2, NFAM1, NCF1B,
SF3A3P2, ARL11, RP11-44F14.1, NCF1, TNFRSF10C, NHSL2, WIPF1, HCK, MX2, CD300LF, RASSF2, TYROBP, ELF4, PRKCD, SELL, HRH2, MS4A6A, SLC43A2, OR52K3P, PTPN6, TREML4, CXCR1, CD300LB, SSH2, C11orf21,
EPSTI1, LIPN, CEACAM3, PTPRC, TLR6, CR1, ITGB2, FGR, SAMD9L, VNN2, P2RY13, ITGAX, ITGAM, SYK, LILRA2, P2RY14, IGSF6, MOB3A, NFE2, LILRB2, CASP4, ICAM4, ARHGAP30, SLC12A9, ADGRG3,
CCR1, APBB1IP, MLKL, GMFG, DENND3, NMI, TYMP, DOK3, SIGLEC5, RNF19B, CD53, LILRB1, SLC31A2, HCLS1, HLX, MS4A7, MEGF9, NAMPTP1, THEMIS2, CLEC4A, LST1, LGALS9, SP110, MMP25, CDC42SE1,
RIPOR2, CD300A, MNDA, B2M, FPR2, PROK2, SIRPB2, EMILIN2, TAGAP, WAS, ALPK1, AOAH, ARHGAP25, RNF149, MPEG1, PTPRE, ADAM8, HSD17B11, UNC13D, DOCK8, AP5B1, SIRPB1, DOCK2, HLA-E, PGLYRP1,
FGL2, LILRB4, FCGR1BP, NIBAN1, PLXNC1, CTD-3088G3.8, ALOX5, NCF1C, CYTL1, IL1R2, TLR4, TMEM71, HACD4, GLT1D1, PILRA, C3AR1, SECTM1, GPSM3, FCGR3B, BST1, CCR3, CEACAM4, CASP1, RNF130, SAMD9,
NAMPT, GCA, ADGRE1, CHST11, ATG16L2, ALOX5AP, IL17RA, CXCR2, ADCY7, MYD88, SIGLEC9, TNFAIP2, NINJ1, TLR1, AGO4, ADGRE5, CYRIB, CPPED1, JAML, IL10RA, XPO6, DDX60L, CSF2RB, PLEK, JAK2,
LAPTM5, NCKAP1L, NME8, RGS2, ARHGAP9, LAIR1, SIGLEC14, STARD5, SPI1, TLR2, TIPE2, STK4, CFP, ARHGAP15, RIN3, CTSS, EVI2B, AQP9, NCF4, HK3, LILRB3, GBP2, FPR1, RASGRP4, FLI1,
GAPT, CSF2RA, PARP12, CYTH4, MCTP2, PARVG, PTAFR, LYN, FCGR2C, TNFSF13, RESF1, SNX20, CLEC12B, STX11, LRRK2, SORL1, CLEC7A, RELT, RGL4, ELMO1, PIK3R5, PSTPIP1, AC018755.18, HCG27, ARHGDIB,
CXorf38, LILRA5, MAPK14, SLC15A3, PIK3AP1, CD86, MEFV, USP15, RAB37, C5AR2, ARHGAP26, PARP14, FCAR, VSIR, C19orf38, MRPS18AP1, SIGLEC10, FGD3, VAV1, DPEP2, MYO1F, FCER1G, RGS19, CLEC4E
